Coxsackievirus A4 full_polyprotein 1..2201
Homo sapiens, Enrichr library Virus-Host PPI P-HIPSTer 2020

Set type: human proteins that interact, or are predicted to interact, with a virus or viral protein
Resource: http://phipster.org/

Genes (81):
TERF1, BAG3, HDAC9, CDK2, ITGA4, VCAM1, YWHAE, TARS1, CD55, UBC, UBD, PEX3, TRIB3, JAK2, SIRT1, LILRB2, CUL1, SRC, CSMD2, CFH, GSK3B, ESR1, CD8A, EP300, TAPBP,
SEZ6L, C1S, CSMD1, GRB2, RB1, TRIM28, APP, SVEP1, VSTM2B, ARHGEF4, DIAPH1, FMNL1, DAXX, SUSD4, TERF2, ELAVL1, FN1, MASP2, ATM, PFAS, FASLG, MDM2, VARS1, STAT1, YWHAH,
SRPK2, SUMO2, RBL1, RBL2, NPM1, YWHAZ, ARRB2, RAD23B, ITGB1, BRCA1, FBLN7, YWHAQ, EZR, ICAM1, LILRB1, CD46, SFN, EGFR, SQSTM1, CSNK2A1, YWHAB, EVL, KIR3DS1, STAT3, NMT1,
VCP, ATP1B1, TP53, SMARCA4, YWHAG, SMARCA2
